Gene list: Sarcoma 180
Species: Homo sapiens
Database: Harmonizome dataset DisGeNET Gene-Disease Associations
Link: https://www.disgenet.org/browser/0/1/0/C0036211
Set type: disease
Association: gene-disease associations curated from genetic association studies
Measurement: genetic association by data aggregation from genome-wide association and other genetic association studies

Genes (19):
BCL2 CASP3 CASP9 CAT CREBBP CST2 CST5 CST6 EGFR EIF4E KNG1 MTX1 OPN1LW PAG1 PCBP4 PRMT5 ROS1 TNF VEGFA
